positive regulation of Wnt signaling pathway
Sus scrofa, Gene Ontology annotations

Any process that activates or increases the frequency, rate or extent of Wnt signal transduction.

Identifier: GO:0030177
Synonyms: positive regulation of frizzled signaling pathway; positive regulation of frizzled signalling pathway; positive regulation of Wnt receptor signaling pathway; positive regulation of Wnt receptor signalling pathway; positive regulation of Wnt-activated signaling pathway; up regulation of frizzled signaling pathway
Parent terms: is a positive regulation of signal transduction; is a regulation of Wnt signaling pathway
Regulates: positively regulates Wnt signaling pathway
Child terms with annotated genes: positive regulation of canonical Wnt signaling pathway (68); positive regulation of non-canonical Wnt signaling pathway (6)
Aspect: biological process
Evidence codes: IBA biological aspect of ancestor; IEA electronic annotation

Genes annotated directly (1):
- TMEM132A (transmembrane protein 132A): involved in, IBA

Genes annotated directly: involved in, IBA; IEA (5):
DEPDC1B, SULF1, ATP6AP2, CRBN, SULF2

Genes annotated directly: involved in, IEA (20):
- WNT3 (Wnt family member 3)
- DACT1 (dishevelled binding antagonist of beta catenin 1)
- RSPO2 (R-spondin 2)
- ATP6V1C2 (ATPase H+ transporting V1 subunit C2)
- CDC73 (cell division cycle 73)
- MESD (mesoderm development LRP chaperone)
- HHEX (hematopoietically expressed homeobox)
- DISC1 (DISC1 scaffold protein)
- TERT (telomerase reverse transcriptase)
- SFRP1 (secreted frizzled related protein 1)
- RSPO4 (R-spondin 4)
- RSPO3 (R-spondin 3)
- CCDC134 (coiled-coil domain containing 134)
- TLR2 (toll like receptor 2)
- SMARCA4 (SWI/SNF related, matrix associated, actin dependent regulator of chromatin, subfamily a, member 4)
- ZRANB1 (zinc finger RANBP2-type containing 1)
- LGR6 (leucine rich repeat containing G protein-coupled receptor 6)
- CCN4 (cellular communication network factor 4)
- KANK1 (KN motif and ankyrin repeat domains 1)
- RSPO1 (R-spondin 1)

Further genes annotated to more specific terms (62):
TMEM198B, CAPRIN2, JRK, FAM53B, TBL1XR1, PPM1N, WNK1, USP34, LRRK2, COL1A1, CSNK1D, GPC5, SPIN4, SCEL, ADNP, FZD9, USP46, GPC3, WNT3A, DKK2, VCP, WDR48, CSNK1G1, PTK7, WNT5A,
NRARP, SFRP2, UBR5, TMEM198, NFKB1, AMER1, CSNK1G3, DDX3X, GID8, DAB2, TNKS2, USP8, TRPM4, NKD1, BAMBI, ADGRA2, RNF220, CSNK1E, GSKIP, XIAP, PLEKHA4, CDH3, LGR4, EGF, FRAT1,
TNKS, LRRK1, PPM1A, RECK, LYPD6, DAPK3, USP47, TGFB1, SOX4, PPM1B, CSNK1G2, CCAR2
